GO term: positive regulation of translation in response to endoplasmic reticulum stress
Species: Sus scrofa
Database: Gene Ontology annotations
Description: Any process that activates, or increases the frequency, rate or extent of translation as a result of endoplasmic reticulum stress.
Identifier: GO:0036493
Synonyms: positive regulation of translation in response to ER stress
Parent terms: is a positive regulation of translation in response to stress; is a regulation of translation in response to endoplasmic reticulum stress
Child terms with annotated genes: positive regulation of translation initiation in response to endoplasmic reticulum stress (1)
Aspect: biological process
Evidence codes: IBA biological aspect of ancestor; IEA electronic annotation

Genes annotated directly (3):
- NCK1 (NCK adaptor protein 1): involved in, IBA; IEA
- EIF4G1 (eukaryotic translation initiation factor 4 gamma 1): involved in, IEA
- DDX3X (DEAD-box helicase 3 X-linked): involved in, IEA

Further genes annotated to more specific terms (1):
- DNAJC3 (DnaJ heat shock protein family (Hsp40) member C3)
